Organism: Homo sapiens
Source: Rat Genome Database disease ontology annotations
Evidence codes: IAGP association of genotype and phenotype

Genes annotated directly (2):
- CHST3 (carbohydrate sulfotransferase 3): IAGP from ClinVar; IAGP from OMIM; IAGP from ClinVar PMID:15215498; 7 more
- MT-TV (mitochondrially encoded tRNA valine): IAGP from ClinVar PMID:25741868

Disease: spondyloepiphyseal dysplasia with congenital joint dislocations
A spondyloepiphyseal dysplasia that is characterized by short stature of prenatal onset, joint dislocations (knees, hips, radial heads), club feet, and limitation of range of motion that can involve all large joints.
Identifier: DOID:0050813
Synonyms: CDMD; chondrodysplasia with multiple dislocations; CHST3-RELATED DISORDER; CHST3-related skeletal dysplasia; HSD; humero-spinal dysostosis
Parent terms: is a physical disorder; is a spondyloepiphyseal dysplasia
